# craniolenticulosutural dysplasia

Organism: Mus musculus
Source: Alliance of Genome Resources disease annotations
Evidence codes: IEA electronic annotation

A syndrome in neonates that is characterized by facial dysmorphism, late-closing fontanels, cataract, and skeletal defects. It has material basis in the mutation of the SEC23A gene on the 14th chromosome, with the underproduction in the collagen secreting pathway and distension of endoplasmic reticulum leading to bone defects.

Associated genes (2):
- Sec23b (SEC23 homolog B, COPII coat complex component): implicated via orthology, IEA based on SEC23 (Sce)
- Sec23a (SEC23 homolog A, COPII coat complex component): implicated via orthology, IEA based on SEC23 (Sce), SEC23A (Hsa), sec23a (Dre)

Identifier: DOID:0070307
Synonyms: Boyadjiev-Jabs syndrome; CLSD; cranio-lenticulo-sutural dysplasia, CLSD
Parent terms: is a autosomal recessive disease; is a bone development disease; is a syndrome; is a Craniofacial Abnormalities
